PMC2896697-425939.f1.xls-UP-hsa-mir-21
Homo sapiens, Enrichr library Rummagene signatures

Study: PMC2896697
Set type: gene sets mined from supplementary tables of open-access papers
Resource: https://rummagene.com/

Labelled up (211):
ABCD2, ACVR1C, ACVR2A, ADGRG2, AGO4, ALX1, AP1AR, AP3M1, ARHGAP24, ARHGEF12, ASF1A, ASPN, ATPAF1, BAHD1, BCL11A, BCL11B, BCL2, BCL7A, BEST3, BMP3, BMPR2, BNC2, BOLL, BRWD1, BTG2,
BTK, CASKIN1, CBX4, CCDC34, CCL1, CCL20, CCL22, CCR7, CD69, CDC25A, CDK6, CHD7, CHIC1, CHL1, CNTFR, COL4A1, CPEB3, CREBL2, CRYBG2, DCUN1D3, DNAJA2, DNAJC16, DUSP8, EGR3, EHD1,
EIF4EBP2, ELF2, EPHA4, FAM107B, FAM13A, FASLG, FBXO11, FCHO2, FGF1, GABRB2, GATAD2B, GID4, GLIS2, GLYR1, GRAMD2B, GTPBP1, GXYLT1, HNRNPU, IL12A, ITGB8, JAG1, JPH1, KBTBD7, KCNA1, KDM7A,
KLF12, KLF3, KLF5, KLHL42, KRIT1, LANCL1, LCOR, LEMD3, LIFR, LMBR1, LRP6, LRRC57, MAP2K3, MAP3K1, MATN2, MBNL1, MEIS1, MICALL1, MINDY2, MPRIP, MRPL49, MSH2, MSL1, MSX1, MTMR12,
NBEA, NFAT5, NFIB, NR2C2, NTF3, OLR1, OSR1, PAG1, PAIP2B, PAN3, PANK3, PBRM1, PCBP1, PCBP2, PCSK6, PDCD4, PDZD2, PELI1, PHF14, PI15, PIK3R1, PIKFYVE, PITX2, PLAG1, PLEKHA1,
POM121, POM121B, POM121C, PPARA, PPP1R3B, PPP3CA, PRKCE, PRP4K, PTCH1, PTGR3, PURB, RAB11A, RAB22A, RAB6A, RAB6C, RAB6D, RASGRP1, RBMS3, RBPJ, RECK, RFFL, RGS7BP, RHOB, RMND5A, RP2,
RPS6KA3, SATB1, SC5D, SCML2, SCRN1, SKI, SLC10A7, SLC30A10, SLC35F6, SLC8A3, SMAD7, SMARCD1, SNTB2, SNX29, SNX29P2, SOCS6, SOX2, SOX5, SOX7, SPART, SPRY1, SPRY2, SRL, SRSF3, STAG2,
STK38L, STK40, TAGAP, TBX2, TENM4, TENT5A, TET1, TGFBI, TGFBR2, THBD, THRB, TIAM1, TIMP3, TMEM260, TNKS, TNPO1, TNRC6B, TNS1, TRAPPC8, TRIM33, TRMT5, UBE2D3, UQCRB, VCL, WNK3,
WWP1, XKR8, YAP1, YOD1, ZBTB47, ZCCHC3, ZFP36L2, ZNF217, ZNF367, ZNF704, ZYG11B
